DCP2 (Homo sapiens): relations recorded in curated interaction databases

DCP2 interacts with ABCE1 (BioGRID) [PMID 24778252]; AGO1 (BIND/HPRD) [PMID 15937477]; AGO2 (BIND/HPRD) [PMID 15937477]; ANGEL2 (BioGRID) [PMID 24778252]; AP1M1 (BioGRID) [PMID 24778252]; ARHGAP18 (BioGRID) [PMID 35271311]; ARMCX5 (BioGRID) [PMID 24778252]; CAPN2 (BioGRID) [PMID 24778252]; CCNF (BioGRID) [PMID 36114006]; CCNO (HPRD) [PMID 14527413]; CHRM3 (IntAct/BioGRID) [PMID 28514442]; CIAO2B (BioGRID) [PMID 23891004]; CLTA (BioGRID) [PMID 35271311]; CLTB (BioGRID) [PMID 35271311]; CNOT7 (IntAct) [PMID 20584987]; COIL (BioGRID) [PMID 33961781]; COLEC10 (IntAct/BioGRID) [PMID 26186194, 28514442, 33961781]; CRK (IntAct/BioGRID) [PMID 31980649, 33961781]; CRKL (IntAct/BioGRID) [PMID 26496610]; DARS2 (BioGRID) [PMID 24778252]; DCP1A (BIND/IntAct/DIP/BioGRID/HPRD) [PMID 12417715, 15231747, 16364915, 19966221, 23085078, 24510189 and 8 more]; DCP1B (BIND/IntAct/BioGRID/HPRD) [PMID 15231747, 16364915, 24778252, 26186194, 28514442, 33961781]; DDX17 (IntAct/DIP) [PMID 21876179]; DDX6 (BioGRID/HPRD) [PMID 16364915, 23535175, 29395067]; EDC3 (IntAct/BioGRID/HPRD) [PMID 16364915, 26186194, 28514442, 29395067, 33961781].
DCP2 interacts with EDC4 (BIND/IntAct/BioGRID/HPRD) [PMID 15231747, 16364915, 21672539, 24510189, 24778252, 26186194 and 3 more]; EEF1A2 (IntAct/BioGRID) [PMID 26186194, 28514442, 33961781]; EGLN3 (BioGRID) [PMID 26972000]; EIF5A (BioGRID) [PMID 24778252]; ELAVL1 (BioGRID/HPRD) [PMID 16364915, 19322201]; ELP1 (BioGRID) [PMID 24778252]; ELP3 (BioGRID) [PMID 24778252]; EXOSC2 (HPRD) [PMID 14527413]; EXOSC4 (HPRD) [PMID 14527413]; F9 (IntAct/BioGRID) [PMID 28514442, 33961781]; FANCD2 (BioGRID) [PMID 24778252]; FARP1 (HPRD) [PMID 15231747]; FBXO3 (BioGRID) [PMID 24778252]; FNDC8 (BioGRID) [PMID 33961781]; GAPDHS (IntAct/BioGRID) [PMID 26186194, 28514442, 33961781]; GARS1 (BioGRID) [PMID 24778252]; GFPT1 (BioGRID) [PMID 24778252]; GFPT2 (BioGRID) [PMID 24778252]; GGCX (BioGRID) [PMID 24778252]; GGT7 (IntAct/BioGRID) [PMID 24778252, 28514442]; GLUD1 (BioGRID) [PMID 24778252]; GTPBP2 (BioGRID) [PMID 24778252]; HDLBP (BioGRID) [PMID 36244648]; HELZ (BioGRID) [PMID 29395067]; HNRNPA1 (HPRD) [PMID 16364915].
DCP2 interacts with HNRNPA2B1 (BioGRID) [PMID 35271311]; IDE (BioGRID) [PMID 24778252]; IL13RA2 (BioGRID) [PMID 33961781]; INTS7 (BioGRID) [PMID 24778252]; LRRC25 (BioGRID) [PMID 33961781]; LRRC32 (IntAct/BioGRID) [PMID 28514442, 33961781]; LY6G5B (BioGRID) [PMID 33961781]; LY86 (BioGRID) [PMID 33961781]; MAPT (IntAct) [PMID 35063084]; MARF1 (BioGRID) [PMID 29395067]; MEX3D (HPRD) [PMID 16364915]; MIR15B (BioGRID) [PMID 28431233]; MMS19 (BioGRID) [PMID 22678362]; MTOR (BioGRID) [PMID 26098573]; NAGK (BIND/IntAct/BioGRID/HPRD) [PMID 15231747]; NBDY (IntAct) [PMID 27918561]; NIPSNAP2 (IntAct/BioGRID) [PMID 26186194, 28514442]; NXPH3 (IntAct/BioGRID) [PMID 26186194, 28514442]; PARN (HPRD) [PMID 14527413]; PATL1 (IntAct) [PMID 20584987]; PCBP3 (IntAct/BioGRID) [PMID 26186194, 28514442, 33961781]; PDCD1 (IntAct/BioGRID) [PMID 28514442]; PDP1 (HPRD) [PMID 14527413]; PFKM (BioGRID) [PMID 24778252]; PGM3 (BioGRID) [PMID 24778252].
DCP2 interacts with PHKB (BioGRID) [PMID 24778252]; PLEKHA4 (BioGRID) [PMID 31091453]; PNRC2 (IntAct/DIP/BioGRID) [PMID 23085078, 24510189, 33961781]; POLA2 (BIND/IntAct/BioGRID) [PMID 15231747]; POLD3 (BioGRID) [PMID 24778252]; PPP1R35 (IntAct/BioGRID) [PMID 26496610]; PRSS8 (BioGRID) [PMID 33961781]; PSMB1 (BIND/IntAct/BioGRID/HPRD) [PMID 15231747]; QPCTL (BioGRID) [PMID 24778252]; RAF1 (BioGRID) [PMID 36244648]; SFXN2 (BioGRID) [PMID 24778252]; SLC25A10 (BioGRID) [PMID 24778252]; SNCA (IntAct/BioGRID) [PMID 31980649]; SPACA1 (IntAct/BioGRID) [PMID 26186194, 28514442, 33961781]; SQSTM1 (IntAct/BioGRID) [PMID 24778252, 26186194, 28514442, 33961781]; TARS1 (BioGRID) [PMID 24778252]; TNRC6A (BioGRID) [PMID 29395067]; TRIM21 (BioGRID) [PMID 18361920]; TRMT2A (BioGRID) [PMID 24778252]; TRRAP (BioGRID) [PMID 24778252]; TUBB8 (BioGRID) [PMID 26186194]; UBE2M (BioGRID) [PMID 35271311]; UPF1 (IntAct/BioGRID/HPRD) [PMID 12417715, 14527413, 16364915]; UPF2 (BIND/IntAct/BioGRID/HPRD) [PMID 14527413, 15231747]; UPF3A (BioGRID) [PMID 14527413].
DCP2 interacts with UPF3B (HPRD) [PMID 14527413]; UTP14A (BioGRID) [PMID 33961781]; VPS35 (BioGRID) [PMID 35271311]; XRN1 (IntAct) [PMID 24510189]; XXYLT1 (BioGRID) [PMID 33961781]; YWHAG (IntAct/BioGRID) [PMID 36931259]; ZC3HAV1 (IntAct/DIP) [PMID 21876179]; ZFP36 (IntAct/BioGRID/HPRD) [PMID 16364915]; ZFP36L1 (BioGRID) [PMID 18326031].
DCP2 is in a complex with DCP1A (IntAct/CORUM) [PMID 12417715, 14681455, 16364915, 24510189, 34827671]; DCP1B (IntAct) [PMID 14681455, 24510189, 34827671]; DDX6 (IntAct/CORUM) [PMID 14681455, 16364915, 24510189, 34827671]; EDC3 (IntAct/CORUM) [PMID 14681455, 16364915, 24510189, 34827671]; EDC4 (IntAct/CORUM) [PMID 14681455, 16364915, 24510189, 34827671]; EXOSC10 (CORUM) [PMID 14527413]; EXOSC2 (CORUM) [PMID 14527413]; EXOSC4 (CORUM) [PMID 14527413]; PARN (CORUM) [PMID 14527413]; UPF1 (CORUM) [PMID 14527413]; UPF2 (CORUM) [PMID 14527413]; UPF3B (CORUM) [PMID 14527413]; XRN1 (IntAct/CORUM) [PMID 14527413, 14681455, 24510189, 34827671]; XRN2 (CORUM) [PMID 14527413].